Organism: Mus musculus
Source: miEAA, GO Annotations indirect mature

microRNAs (72):
mmu-miR-466c-3p mmu-miR-511-3p mmu-miR-1960 mmu-miR-466i-3p mmu-miR-466o-3p mmu-miR-665-3p mmu-miR-342-3p mmu-miR-547-3p mmu-miR-466f-3p mmu-miR-138-5p mmu-miR-717 mmu-miR-128-3p mmu-miR-15a-5p mmu-miR-301b-3p mmu-miR-743a-3p mmu-miR-3082-5p mmu-miR-467g mmu-miR-351-5p mmu-miR-30e-5p mmu-miR-3473a mmu-miR-24-3p mmu-miR-9-5p mmu-miR-3102-5p mmu-miR-292a-5p mmu-miR-297b-3p
mmu-miR-449a-5p mmu-miR-1943-5p mmu-miR-155-5p mmu-miR-186-5p mmu-miR-125a-5p mmu-miR-374b-5p mmu-miR-344-3p mmu-miR-669d-5p mmu-miR-344e-3p mmu-miR-290a-5p mmu-miR-21a-5p mmu-miR-466a-3p mmu-miR-139-5p mmu-miR-129-5p mmu-miR-466p-3p mmu-miR-743b-3p mmu-miR-369-3p mmu-miR-344c-3p mmu-miR-466q mmu-miR-362-3p mmu-miR-344d-3p mmu-miR-185-5p mmu-miR-29b-3p mmu-miR-590-5p mmu-miR-214-3p
mmu-miR-692 mmu-miR-27a-3p mmu-miR-410-3p mmu-miR-882 mmu-miR-369-5p mmu-miR-124-3p mmu-miR-329-3p mmu-miR-466e-3p mmu-miR-377-3p mmu-miR-466d-3p mmu-miR-5135 mmu-miR-23a-3p mmu-miR-125b-5p mmu-miR-3965 mmu-miR-467a-5p mmu-miR-320-3p mmu-miR-122-5p mmu-miR-466m-3p mmu-miR-136-5p mmu-miR-741-3p mmu-miR-466b-3p mmu-miR-1b-5p

microRNA set: intrinsic apoptotic signaling pathway by p53 class mediator (GO:0072332)
